Structure: posterior mesenteric artery
Species: Danio rerio
Database: Alliance of Genome Resources curated wild-type expression
Description: Branch ventrally from the dorsal aorta and anastomose longitudinally along the dorsal wall of the hindgut, forming the caudal part of the supraintestinal artery.
Identifier: ZFA:0005088
Synonyms: caudal mesenteric artery; PMA
Parent terms: is a artery
Aspect: zebrafish anatomy

Genes expressed here (1):
- ren (renin): (Larval:Day 5, RNA in situ) PMID:26202224
